GO term: double-stranded RNA binding
Species: Candida parapsilosis CDC317
Database: Gene Ontology annotations
Description: Binding to double-stranded RNA.
Identifier: GO:0003725
Synonyms: dsRNA binding
Parent terms: is a RNA binding
Aspect: molecular function
Evidence codes: IEA electronic annotation

Genes annotated directly: enables, IEA (4):
- CPAR2_805020 (uncharacterized protein)
- MRPL3 (mitochondrial 54S ribosomal protein mL44)
- CPAR2_301370 (threonylcarbamoyladenylate synthase)
- DCR1 (ribonuclease III)
